Organism: Bos taurus
Source: Gene Ontology annotations
Aspect: molecular function
Evidence codes: IBA biological aspect of ancestor; IEA electronic annotation; ISS sequence or structural similarity

Genes annotated directly (7):
- BAG1 (BAG cochaperone 1): enables, IEA
- BAG2 (BAG cochaperone 2): enables, IEA; ISS; IBA
- BAG3 (BAG cochaperone 3): enables, IBA; IEA
- GRPEL1 (GrpE like 1, mitochondrial): enables, IEA; IBA
- GRPEL2 (GrpE like 2, mitochondrial): enables, IEA; ISS; IBA
- HSPH1 (heat shock protein family H (Hsp110) member 1): enables, ISS; IBA
- LOC615521 (GrpE-like 2, mitochondrial-like): enables, IEA; IBA

Genes annotated directly: enables, IBA (4):
- BAG5 (BAG cochaperone 5)
- HSPA4 (heat shock protein family A (Hsp70) member 4)
- HYOU1 (hypoxia up-regulated 1)
- SIL1

GO term: adenyl-nucleotide exchange factor activity
Binds to and stimulates the hydrolysis and exchange of adenyl nucleotides by other proteins.
Identifier: GO:0000774
Parent terms: is a ATPase regulator activity
